Organism: Candida parapsilosis CDC317
Source: Gene Ontology annotations
Aspect: molecular function
Evidence codes: IEA electronic annotation

Genes annotated directly (1):
- CPAR2_105990 (uncharacterized protein): enables, IEA

GO term: hercynylcysteine sulfoxide lyase activity (ergothioneine-forming)
Catalysis of the reaction: hercynylcysteine sulfoxide + 2H+ = ergothioneine + pyruvate + ammonium.
Identifier: GO:1990411
Parent terms: is a carbon-sulfur lyase activity
